# lipoate biosynthetic process

Organism: Mus musculus
Source: Gene Ontology annotations
Aspect: biological process
Evidence codes: IBA biological aspect of ancestor; IEA electronic annotation; IGI genetic interaction; ISO sequence orthology

The chemical reactions and pathways resulting in the formation of lipoate, 1,2-dithiolane-3-pentanoate, the anion derived from lipoic acid.

Genes annotated directly (2):
- Lipt2 (lipoyl(octanoyl) transferase 2 (putative)): involved in, ISO
- Lias (lipoic acid synthetase): acts upstream of or within, IGI with UniProtKB:P60716 PMID:11389890 | involved in, IEA; IBA

Identifier: GO:0009107
Synonyms: lipoate anabolism; lipoate biosynthesis; lipoate formation; lipoate synthesis; lipoic acid anabolism; lipoic acid biosynthesis
Parent terms: is a fatty acid biosynthetic process; is a lipoate metabolic process; is a sulfur compound biosynthetic process
